# Body Fluid Secretion (GO:0007589)

Organism: Homo sapiens
Source: Enrichr library GO Biological Process 2026
Set type: genes annotated to a Gene Ontology biological process
Resource: http://www.geneontology.org/

Genes (14):
VIP, NPR1, GUCA1B, ZBTB7B, FOXB1, APLN, ERBB4, GPAT4, PRLR, NPPB, OXTR, CSN2, VEGFA, CSN3
